Term: degenerative disc disease
Species: Homo sapiens
Database: DISEASES (Jensen lab), experiments channel; confidence from 1 to 5
Description: A bone deterioration disease that has material basis in gradual dehydration and tears located in intervertebral disc.
Identifier: DOID:90
Synonyms: degenerative intervertebral disc; degenerative intervertebral disk; Disc Degeneration; Disc Degradation; Disk Degeneration; Disk Degradation
Parent terms: is a bone deterioration disease

Genes annotated directly: confidence 1, TIGA (15):
SUMF1 HLA-DOB PRKN CRBN PSMB8 HLA-DMA TAP1 AGPAT4 TAP2 CHST3 ASCC1 SPOCK2 PSMB9 BRD2 HLA-DMB
